Organism: Danio rerio
Source: ZFIN single-gene phenotypes, by affected structure or process
Aspect: biological process

Genes whose perturbation gives this phenotype (25):
- atp6v0ca (ATPase H+ transporting V0 subunit ca): (disrupted) WT + MO1-atp6v0ca ZDB-PUB-070122-38
- cdh2 (cadherin 2, type 1, N-cadherin (neuronal)): (delayed) cdh2<m117/m117> (AB) ZDB-PUB-970210-22
- crb2a (crumbs cell polarity complex component 2a): (delayed) crb2a<m98/m98> (AB) ZDB-PUB-970210-22
- foxd3 (forkhead box D3): (delayed) foxd3<ct110aRGt/ct110aRGt> ZDB-PUB-121220-10
- hdac1 (histone deacetylase 1): (delayed) hdac1<b382/b382> ZDB-PUB-071219-5
- hipk2 (homeodomain interacting protein kinase 2): (disrupted) w47Tg + MO1-hipk2 ZDB-PUB-110110-12; (disrupted) w47Tg + MO2-hipk2 ZDB-PUB-110110-12; (disrupted) WT + MO2-hipk2 ZDB-PUB-110110-12; 1 more
- jam3b (junctional adhesion molecule 3b): (disrupted) WT + MO2-jam3b ZDB-PUB-070122-38
- lnd: (delayed) lnd<tf21a/tf21a> ZDB-PUB-970210-32
- mitfa: (delayed) WT + MO1-mitfa ZDB-PUB-040810-9; (disrupted) WT + MO1-mitfa ZDB-PUB-040810-9
- pals1a (protein associated with LIN7 1, MAGUK p55 family member a): (delayed) pals1a<m227/m227> (AB) ZDB-PUB-970210-22
- pax3a (paired box 3a): (delayed) WT + MO4-pax3a ZDB-PUB-080422-3; (delayed) WT + MO3-pax3a ZDB-PUB-080422-3
- pdhb (pyruvate dehydrogenase E1 subunit beta): (process quality) pdhb<tp89/tp89> ZDB-PUB-100910-48
- prkci (protein kinase C, iota): (delayed) prkci<m129/m129> (AB) ZDB-PUB-970210-22
- sdc4 (syndecan 4): (disrupted) WT + MO1-sdc4 ZDB-PUB-080415-10
- sf3b1 (splicing factor 3b, subunit 1): (disrupted) sf3b1<b460/b460> ZDB-PUB-120510-6
- sltn: (delayed) sltn<tg208/tg208> ZDB-PUB-970210-32
- snord118a: (disrupted) snord118a<ue501/ue501>; s843Tg ZDB-PUB-200504-2
- tdo: (delayed) tdo<tv60a/tv60a> ZDB-PUB-970210-32; (delayed) tdo<tq277/tq277> ZDB-PUB-970210-32; (delayed) tdo<tm267e/tm267e> ZDB-PUB-970210-32; 7 more
- tfap2a (transcription factor AP-2 alpha): (disrupted) tfap2a<ts213/ts213> ZDB-PUB-101004-38
- trpm7 (transient receptor potential cation channel, subfamily M, member 7): (disrupted) trpm7<b508/b508> ZDB-PUB-050413-15; (delayed) trpm7<tz310c/tz310c> ZDB-PUB-001017-1; (delayed) trpm7<tz310c/tz310c> ZDB-PUB-970210-32
- ubxn4 (UBX domain protein 4): (delayed) WT + MO1-ubxn4 ZDB-PUB-070122-38
- unm_tc218: (delayed) unm_tc218<tc218/tc218> ZDB-PUB-970210-32
- unm_ti201: (delayed) unm_ti201<ti201/ti201> ZDB-PUB-970210-32
- unm_to253: (delayed) unm_to253<to253/to253> ZDB-PUB-970210-32
- zic2b (zic family member 2 (odd-paired homolog, Drosophila) b): (decreased process quality) WT + MO2-zic2b ZDB-PUB-130610-54

Phenotype: melanocyte differentiation
The process in which a relatively unspecialized cell acquires specialized features of a melanocyte.
Identifier: GO:0030318
Synonyms: melanocyte cell differentiation; melanophore differentiation
Parent terms: is a pigment cell differentiation
